Organism: Xenopus tropicalis
Source: Alliance of Genome Resources disease annotations
Evidence codes: IEA electronic annotation

Associated genes (15):
- crp.1 (C-reactive protein, pentraxin-related, gene 1): marker via orthology, IEA based on CRP (Hsa)
- col1a1 (collagen, type I, alpha 1): implicated via orthology, IEA based on COL1A1 (Hsa)
- crp.2 (C-reactive protein, pentraxin-related, gene 2): marker via orthology, IEA based on CRP (Hsa)
- gstm1 (glutathione S-transferase mu 1): implicated via orthology, IEA based on GSTM1 (Hsa)
- ccr2 (chemokine (C-C motif) receptor 2): implicated via orthology, IEA based on CCR2 (Hsa)
- ppia (peptidylprolyl isomerase A (cyclophilin A)): marker via orthology, IEA based on PPIA (Hsa)
- il1r2 (interleukin 1 receptor type 2): marker via orthology, IEA based on IL1R2 (Hsa)
- LOC100488106 (peptidyl-prolyl cis-trans isomerase): marker via orthology, IEA based on PPIA (Hsa)
- apcs.2 (amyloid P component, serum, gene 2): marker via orthology, IEA based on CRP (Hsa)
- postn (periostin, osteoblast specific factor): implicated via orthology, IEA based on Postn (Mmu)
- brinp3 (bone morphogenetic protein/retinoic acid inducible neural-specific 3): marker via orthology, IEA based on BRINP3 (Hsa)
- apcs.3 (amyloid P component, serum gene 1): marker via orthology, IEA based on CRP (Hsa)
- il6 (interleukin 6): implicated via orthology, IEA based on IL6 (Hsa)
- gstt1 (glutathione S-transferase theta 1): implicated via orthology, IEA based on GSTT1 (Hsa)
- il10 (interleukin 10): marker via orthology, IEA based on IL10 (Hsa)

Further genes annotated to more specific terms (1):
- ctsc (cathepsin C)

Disease: aggressive periodontitis
A periodontitis that is characterized by rapid attachment loss and bone destruction in the presence of little local factors such as dental plaque and dental calculus resulting in inflammation and a loss of periodontium.
Identifier: DOID:1474
Synonyms: circumpubertal periodontitis; early-onset periodontitis; JP; JPD; Juvenile Periodontitis; PPP
Parent terms: is a periodontitis
Child terms with annotated genes: aggressive periodontitis 1 (1)
